GABA(A) receptor alpha-2 (GABRA2)
Therapeutic Target Database, successful target

Gene: GABRA2
Synonyms: GABRA2; GABA-A receptor alpha 2; GABA(A)Gamma-aminobutyric-acid receptor alpha-2 subunit precursor receptor
Class: Neurotransmitter receptor
Function: GABA, the major inhibitory neurotransmitter in the vertebrate brain, mediates neuronal inhibition by binding to the GABA/benzodiazepine receptor and opening an integral chloride channel.

Drugs by highest clinical status
Approved: Flumazenil (modulator (allosteric modulator))
Phase 2: GSK683699 (inhibitor)
Discontinued in Phase 2: PF-4480682 (modulator)
Terminated: CGS-17867A (inhibitor)
Investigative: MRK016 (modulator); MK-0343 (modulator); tetrahydrodeoxycorticosterone (modulator (allosteric modulator)); alpha3IA (modulator (allosteric modulator)); alpha5IA (modulator (allosteric modulator)); [18F]fluoroethylflumazenil (modulator (allosteric modulator)); DMCM (modulator (allosteric modulator)); TP003 (modulator (allosteric modulator)); [35S]TBPS (blocker (channel blocker)); RY-066 (inhibitor); 3-Ethoxy-9H-beta-carboline (inhibitor); 9H-beta-Carboline-3-carboxylic acid ethyl ester (inhibitor); Beta-Carboline-3-carboxylic acid t-butyl ester (inhibitor); Barbituric acid derivative (inhibitor); 3-Butoxy-9H-beta-carboline (inhibitor); 3-Propoxy-9H-beta-carboline (inhibitor); 3-(3-Methyl-butoxy)-9H-beta-carboline (inhibitor); 3-Isobutoxy-9H-beta-carboline (inhibitor); Sec-butyl 9H-pyrido[3,4-b]indole-3-carboxylate (inhibitor); Ethyl 6-iodo-9H-pyrido[3,4-b]indole-3-carboxylate (inhibitor); Ro-4938581 (inhibitor); L-655708 (inhibitor); 3-(hexa-1,3-dienyloxy)-9H-pyrido[3,4-b]indole (inhibitor); 3-(benzyloxy)-9H-pyrido[3,4-b]indole (inhibitor); CI-218872 (inhibitor); 5-[(1R)-1-ammonioethyl]isoxazol-3-olate (inhibitor); (2E,4S)-4-ammoniopent-2-enoate (inhibitor); (4R)-4-ammoniopentanoate (inhibitor); (4S)-4-ammoniopentanoate (inhibitor); 5-[(1S)-1-ammonioethyl]isoxazol-3-olate (inhibitor); piperidine-4-sulphonic acid (agonist); Ro-15-3505 (inhibitor); isonipecotic acid (agonist); [3H]Ro154513 (inhibitor); [3H]CGS8216 (modulator (allosteric modulator)); AMENTOFLAVONE (inhibitor); TBPS (blocker (channel blocker))
